# C2 and RasGAP domain containing

Organism: Homo sapiens
Source: HGNC gene groups

Members (10):
DAB2IP, RASA1, RASA2, RASA3, RASA4, RASA4B, RASAL1, RASAL2, RASAL3, SYNGAP1

Identifier: HGNC group 830
Parent terms: subgroup of C2 domain containing
